Set: hsa-miR-1296
Species: Homo sapiens
Database: Harmonizome dataset TargetScan Predicted Conserved microRNA Targets
Description: microRNA 1296. microRNAs (miRNAs) are short (20-24 nt) non-coding RNAs that are involved in post-transcriptional regulation of gene expression in multicellular organisms by affecting both the stability and translation of mRNAs. miRNAs are transcribed by RNA polymerase II as part of capped and polyadenylated primary transcripts (pri-miRNAs) that can be either protein-coding or non-coding. The primary transcript is cleaved by the Drosha ribonuclease III enzyme to produce an approximately 70-nt stem-loop precursor miRNA (pre-miRNA), which is further cleaved by the cytoplasmic Dicer ribonuclease to generate the mature miRNA and antisense miRNA star (miRNA*) products. The mature miRNA is incorporated into a RNA-induced silencing complex (RISC), which recognizes target mRNAs through imperfect base pairing with the miRNA and most commonly results in translational inhibition or destabilization of the target mRNA. The RefSeq represents the predicted microRNA stem-loop. [provided by RefSeq, Sep 2009] (NCBI Entrez Gene Database, 100302150)
Link: http://www.targetscan.org/cgi-bin/targetscan/vert_70/targetscan.cgi?mirg=hsa-miR-1296
Set type: microRNA
Association: target gene-microRNA associations predicted using conserved miRNA seed sequences
Measurement: association by computational motif search

Genes (60):
- ALG9 (ALG9 alpha-1,2-mannosyltransferase)
- TRIP12 (thyroid hormone receptor interactor 12)
- NRAS (NRAS proto-oncogene, GTPase)
- HYOU1 (hypoxia up-regulated 1)
- NCKIPSD (NCK interacting protein with SH3 domain)
- ENOX2 (ecto-NOX disulfide-thiol exchanger 2)
- HECTD4 (HECT domain E3 ubiquitin protein ligase 4)
- TNFRSF12A (TNF receptor superfamily member 12A)
- SLC41A1 (solute carrier family 41 member 1)
- CPT1A (carnitine palmitoyltransferase 1A)
- RNF40 (ring finger protein 40)
- WASHC4 (WASH complex subunit 4)
- PCNX3 (pecanex 3)
- PBRM1 (polybromo 1)
- DPF2 (double PHD fingers 2)
- CTXN2 (cortexin 2)
- TBC1D25 (TBC1 domain family member 25)
- ZNFX1 (zinc finger NFX1-type containing 1)
- ATXN7L3 (ataxin 7 like 3)
- AKAP19 (A-kinase anchoring protein 19)
- CAMKV (CaM kinase like vesicle associated)
- GMCL1 (germ cell-less 1, spermatogenesis associated)
- FAM53C (family with sequence similarity 53 member C)
- TTC7A (tetratricopeptide repeat domain 7A)
- CHTF8 (chromosome transmission fidelity factor 8)
- ZNF521 (zinc finger protein 521)
- ADCYAP1 (adenylate cyclase activating polypeptide 1)
- PRR23C (proline rich 23C)
- PRICKLE1 (prickle planar cell polarity protein 1)
- CNBP (CCHC-type zinc finger nucleic acid binding protein)
- VPS36 (vacuolar protein sorting 36 homolog)
- ZNF24 (zinc finger protein 24)
- CHD6 (chromodomain helicase DNA binding protein 6)
- AGBL5 (AGBL carboxypeptidase 5)
- CELF4 (CUGBP Elav-like family member 4)
- NDUFB9 (NADH:ubiquinone oxidoreductase subunit B9)
- MAPRE1 (microtubule associated protein RP/EB family member 1)
- SPIN3 (spindlin family member 3)
- SOCS4 (suppressor of cytokine signaling 4)
- LCOR (ligand dependent nuclear receptor corepressor)
- SSR1 (signal sequence receptor subunit 1)
- ZBTB8A (zinc finger and BTB domain containing 8A)
- XPR1 (xenotropic and polytropic retrovirus receptor 1)
- SNX15 (sorting nexin 15)
- FNDC3B (fibronectin type III domain containing 3B)
- CHRDL1 (chordin like 1)
- COPS2 (COP9 signalosome subunit 2)
- MINK1 (misshapen like kinase 1)
- TNFRSF25 (TNF receptor superfamily member 25)
- GPR85 (G protein-coupled receptor 85)
- CUX1 (cut like homeobox 1)
- SYNGAP1 (synaptic Ras GTPase activating protein 1)
- LIFR (LIF receptor subunit alpha)
- EPDR1 (ependymin related 1)
- ITCH (itchy E3 ubiquitin protein ligase)
- KCMF1 (potassium channel modulatory factor 1)
- PLXNA2 (plexin A2)
- LUZP1 (leucine zipper protein 1)
- SHANK2 (SH3 and multiple ankyrin repeat domains 2)
- GATAD2B (GATA zinc finger domain containing 2B)
